Relations of Homo sapiens PLBD1 in curated interaction databases, through Pathway Commons

PLBD1 interacts with ABCF3 (BioGRID) [PMID 33961781]; AHCY (IntAct) [PMID 28877994]; ANAPC5 (BioGRID) [PMID 33961781]; ANKHD1 (BioGRID) [PMID 33961781]; ANKLE2 (BioGRID) [PMID 33961781]; ANKS1A (BioGRID) [PMID 33961781]; APAF1 (BioGRID) [PMID 33961781]; APP (BioGRID) [PMID 21832049]; ARAP3 (BioGRID) [PMID 33961781]; ARMC6 (BioGRID) [PMID 33961781]; ASCC3 (BioGRID) [PMID 33961781]; ATP6AP2 (BioGRID) [PMID 33961781]; ATP6V1A (IntAct) [PMID 21674799]; ATP6V1B1 (BioGRID) [PMID 21674799]; BRAT1 (BioGRID) [PMID 33961781]; C1orf146 (BioGRID) [PMID 33961781]; CABS1 (BioGRID) [PMID 33961781]; CCDC51 (IntAct/BioGRID) [PMID 26186194, 28514442, 33961781]; CCR1 (BioGRID) [PMID 33961781]; CCT2 (BioGRID) [PMID 33961781]; CCT6B (BioGRID) [PMID 26186194]; CCT7 (BioGRID) [PMID 33961781]; CHTF18 (BioGRID) [PMID 33961781]; CHUK (BioGRID) [PMID 33961781]; COASY (BioGRID) [PMID 33961781].
PLBD1 interacts with CTTN (IntAct) [PMID 28877994]; CUL4A (BioGRID) [PMID 32235678]; DNAAF5 (BioGRID) [PMID 33961781]; DSCC1 (BioGRID) [PMID 33961781]; ERCC3 (BioGRID) [PMID 33961781]; ESRP2 (BioGRID) [PMID 33961781]; FANCA (BioGRID) [PMID 33961781]; FOXK1 (BioGRID) [PMID 33961781]; FOXK2 (BioGRID) [PMID 33961781]; FTH1 (IntAct/BioGRID) [PMID 28514442, 33961781]; GMCL1 (IntAct/BioGRID) [PMID 26186194, 28514442, 33961781]; GOT1 (BioGRID) [PMID 33961781]; GPAT2 (BioGRID) [PMID 33961781]; GPATCH2L (IntAct/BioGRID) [PMID 28514442, 33961781]; GTF3C5 (BioGRID) [PMID 33961781]; HDAC3 (BioGRID) [PMID 33961781]; IKBKG (BioGRID) [PMID 33961781]; IL31RA (IntAct/BioGRID) [PMID 28514442, 33961781]; MAPK8 (BioGRID) [PMID 33961781]; MICU3 (BioGRID) [PMID 33961781]; NAB2 (BioGRID) [PMID 33961781]; NAPA (IntAct) [PMID 28877994]; NAPG (IntAct) [PMID 28877994]; NEIL2 (BioGRID) [PMID 33961781]; OR1N1 (BioGRID) [PMID 33961781].
PLBD1 interacts with OXSR1 (BioGRID) [PMID 33961781]; PCP4 (BioGRID) [PMID 33961781]; PDXDC1 (BioGRID) [PMID 33961781]; PHF8 (BioGRID) [PMID 33961781]; PHGDH (IntAct) [PMID 28877994]; PI4KA (IntAct/BioGRID) [PMID 28514442]; PI4KAP1 (BioGRID) [PMID 33961781]; PLEKHA7 (IntAct) [PMID 28877994]; PMVK (BioGRID) [PMID 33961781]; POLE (BioGRID) [PMID 33961781]; POLR2L (BioGRID) [PMID 33961781]; PPFIBP1 (BioGRID) [PMID 33961781]; PPP2R2B (BioGRID) [PMID 33961781]; PRSS16 (BioGRID) [PMID 33961781]; PTDSS1 (BioGRID) [PMID 33961781]; QRICH1 (BioGRID) [PMID 33961781]; RAD17 (BioGRID) [PMID 33961781]; RANBP2 (IntAct/BioGRID) [PMID 30021884]; RGL3 (BioGRID) [PMID 33961781]; RHBDD1 (BioGRID) [PMID 33961781]; RIPPLY3 (BioGRID) [PMID 33961781]; RNF31 (BioGRID) [PMID 33961781]; RPN1 (IntAct) [PMID 28877994]; RPRD1B (IntAct) [PMID 28877994]; RPSA (IntAct) [PMID 28877994].
PLBD1 interacts with RRBP1 (IntAct) [PMID 28877994]; RSPRY1 (IntAct) [PMID 28877994]; SAFB (IntAct) [PMID 28877994]; SARAF (BioGRID) [PMID 33961781]; SDC4 (IntAct) [PMID 28877994]; SEC13 (IntAct) [PMID 28877994]; SEC23A (IntAct) [PMID 28877994]; SEC23B (IntAct) [PMID 28877994]; SEC24C (IntAct) [PMID 28877994]; SEH1L (IntAct) [PMID 28877994]; SELENOF (BioGRID) [PMID 33961781]; SEMA7A (IntAct) [PMID 28877994]; SEPHS1 (IntAct) [PMID 28877994]; SEPTIN2 (IntAct) [PMID 28877994]; SEPTIN7 (IntAct) [PMID 28877994]; SERPINH1 (IntAct) [PMID 28877994]; SET (IntAct) [PMID 28877994]; SETD1A (IntAct) [PMID 28877994]; SF1 (IntAct) [PMID 28877994]; SFPQ (IntAct) [PMID 28877994]; SGF29 (IntAct) [PMID 28877994]; SGTA (IntAct) [PMID 28877994]; SH2D3A (BioGRID) [PMID 33961781]; SH3GL1 (IntAct) [PMID 28877994]; SH3KBP1 (IntAct) [PMID 28877994].
PLBD1 interacts with SHKBP1 (IntAct) [PMID 28877994]; SIPA1L3 (IntAct) [PMID 28877994]; SLBP (IntAct) [PMID 28877994]; SLC25A6 (BioGRID) [PMID 33961781]; SLC35F2 (BioGRID) [PMID 33961781]; SMN1 (IntAct) [PMID 28877994]; SMN2 (IntAct) [PMID 28877994]; SMTN (IntAct) [PMID 28877994]; SNRNP70 (IntAct) [PMID 28877994]; SNW1 (IntAct) [PMID 28877994]; SNX9 (IntAct) [PMID 28877994]; SORBS1 (IntAct) [PMID 28877994]; SORBS2 (IntAct) [PMID 28877994]; SPICE1 (IntAct/BioGRID) [PMID 28514442, 33961781]; SPINT1 (IntAct) [PMID 28877994]; SPTAN1 (IntAct) [PMID 28877994]; SPTBN1 (IntAct) [PMID 28877994]; SQSTM1 (IntAct) [PMID 28877994]; SRC (IntAct) [PMID 28877994]; SRRM2 (IntAct) [PMID 28877994]; SRRT (IntAct) [PMID 28877994]; SSR1 (IntAct) [PMID 28877994]; STOML2 (IntAct) [PMID 28877994]; STON2 (IntAct) [PMID 28877994]; STX17 (BioGRID) [PMID 33961781].
PLBD1 interacts with SYMPK (BioGRID) [PMID 33961781]; TBC1D22B (IntAct/BioGRID) [PMID 28514442, 33961781]; TCP1 (BioGRID) [PMID 33961781]; TRIP12 (BioGRID) [PMID 33961781]; TSPAN6 (BioGRID) [PMID 33961781]; UBXN6 (BioGRID) [PMID 33961781]; VAV1 (IntAct/BioGRID) [PMID 28514442, 33961781]; VCPIP1 (BioGRID) [PMID 33961781]; VPS41 (BioGRID) [PMID 33961781]; ZIC1 (IntAct/BioGRID) [PMID 28514442, 33961781]; ZNF154 (BioGRID) [PMID 33961781]; ZNG1A (BioGRID) [PMID 33961781]; ZSWIM8 (BioGRID) [PMID 33961781].